Organism: Homo sapiens
Source: miEAA, miRTarBase mature

microRNAs (39):
hsa-miR-198, hsa-miR-3140-3p, hsa-miR-4722-3p, hsa-miR-548ac, hsa-miR-4499, hsa-miR-6855-3p, hsa-miR-6727-3p, hsa-miR-548z, hsa-miR-193b-3p, hsa-miR-3163, hsa-miR-3929, hsa-miR-22-3p, hsa-miR-6849-3p, hsa-miR-3190-5p, hsa-miR-6720-5p, hsa-miR-5702, hsa-miR-6747-3p, hsa-miR-615-3p, hsa-miR-4494, hsa-miR-4279, hsa-miR-142-3p, hsa-miR-4740-3p, hsa-miR-625-3p, hsa-miR-548d-3p, hsa-miR-3200-3p,
hsa-miR-888-3p, hsa-miR-499b-5p, hsa-miR-548bb-3p, hsa-miR-1976, hsa-miR-759, hsa-miR-4478, hsa-miR-6719-3p, hsa-miR-548h-3p, hsa-miR-6512-3p, hsa-miR-3613-3p, hsa-miR-1295b-3p, hsa-miR-122b-5p, hsa-miR-4513, hsa-miR-6778-3p

microRNA set: GINS2
